Serotonin biosynthesis
Homo sapiens, Human Protein Atlas

Genes (2):
- TPH2 (tryptophan hydroxylase 2)
- TPH1 (tryptophan hydroxylase 1)
